Disease: Schizophrenia Spectrum and Other Psychotic Disorders
Species: Homo sapiens
Database: Rat Genome Database disease ontology annotations
Description: Marked disorders of thought (delusions, hallucinations, or other thought disorder accompanied by disordered affect or behavior), and deterioration from a previous level of functioning. Individuals have one o more of the following symptoms: delusions, hallucinations, and disorganized speech. (from DSM-5)
Identifier: DOID:9000439
Synonyms: Schizophrenia and Disorders with Psychotic Features
Parent terms: is a disease of mental health
Child terms with annotated genes: psychotic disorder (507); Paranoid Disorders (10); Psychotic Affective Disorders (1)
Further genes annotated only to more specific terms: 513
Evidence codes: EXP inferred from experiment; HDA high-throughput direct assay

Genes annotated directly (2):
- PEG10 (paternally expressed 10): HDA PMID:32212948
- COMT (catechol-O-methyltransferase): EXP from CTD PMID:28195063
